microRNA set: Gm13817
Species: Mus musculus
Database: miEAA, NPInter mature

microRNAs (4):
mmu-miR-184-3p, mmu-miR-329-3p, mmu-miR-346-5p, mmu-miR-362-5p
